transmembrane-ephrin receptor activity
Xenopus tropicalis, Gene Ontology annotations

Combining with a transmembrane ephrin to initiate a change in cell activity.

Identifier: GO:0005005
Synonyms: transmembrane-Eph receptor activity
Parent terms: is a ephrin receptor activity
Aspect: molecular function
Evidence codes: IBA biological aspect of ancestor

Genes annotated directly: enables, IBA (14):
- LOC108645842
- ephb1 (EPH receptor B1)
- epha2 (EPH receptor A2)
- epha5 (EPH receptor A5)
- LOC100494929 (ephrin type-A receptor 3)
- ephb3 (EPH receptor B3)
- epha6 (EPH receptor A6)
- epha8 (EPH receptor A8)
- ephb2 (EPH receptor B2)
- ephb4 (EPH receptor B4)
- epha3 (EPH receptor A3)
- epha7 (EPH receptor A7)
- LOC100488704
- epha4 (EPH receptor A4)
